# SP in medial temporal-occipital cortex

Organism: Homo sapiens
Source: Harmonizome dataset Allen Brain Atlas Prenatal Human Brain Tissue Gene Expression Profiles
Set type: tissue
Association: gene-tissue associations by differential expression of gene across tissues
Measurement: gene expression by microarray

High expression (980):
RENBP, BLID, LINC00574, WDR7, PPM1L, FAM171A1, MAP3K21, CILK1, CTCFL, TOP3A, HOXD13, MICAL2, MYH8, TNP2, ZNF573, MFAP3, C2CD3, CEACAM16, ZNF780B, POM121L1P, C1QL4, PLEKHH2, RRN3P1, MIPOL1, MC3R,
ADAMTS6, SLC17A3, DPP4, RNF187, LEF1-AS1, PIEZO2, POU5F1, NPR3, SRP14P1, DOP1A, TMEM135, ARL17A, EFCAB5, GFOD3P, FMN2, SMPD4, EPB41L4A, ATP6V0E2-AS1, TAS2R30, APOA5, TRIM60, OR2D3, IL21, CACNG3, LMBRD2,
FASN, SH2D4A, LINC00158, FCHO2, CIDEA, PRAME, TOMM7, TANC2, KRTAP3-3, AEBP2, FAABTP, TLE4, SLC6A18, FBXW7, APAF1, PPP4R1L, STARD13, OR51F1, FCN3, STT3B, MYH13, KHDC3L, DDX10P2, PPP4R3A, CDK13,
TBR1, MARK1, LOC100288315, OR3A1, PDZD2, HTR2B, SH3GL1, TM9SF2, TPK1, NUDT13, LRRC37B, AGAP1, WDSUB1, OR3A2, TRPM3, SOBP, NUAK1, ASPHD2, DMC1, KCTD19, ZNF383, RABGAP1, NIN, OSTN, NAPB,
SLC35G1, PRINS, HAS3, LOC100129291, ZFAT, LINC00593, BTN2A3P, CYP26A1, ATP6V1G2, AADAC, FMNL2, FANCL, PCDHGA2, FOXP2, CPN1, BLZF1, ATL2, HECW2, TAF1D, VAX2, IQCF3, ZNF132, CDH2, KAT6A, SIGLEC7,
STARD7, VRK2, SLC4A8, DDX3Y, TRIM42, MIOS, FKBP5, ANKRD40, GOPC, TRAPPC14, WNT7B, NLGN1, BICD1, PAPOLG, UBP1, PLXNA2, CCDC7, H2AJ, PLEKHA5, ARHGEF12, MMP16, OCA2, SELENOV, YWHAH-AS1, ISLR2,
SORCS1, CHD2, POF1B, ST6GAL1, PLCL2, CADM4, LCN2, CEBPZ, TMEM171, LNX2, SLC13A1, KRT38, VTA1, GC, CARF, SCO1, GRM1, CCDC144A, IL1RAPL1, NKRF, LINC00597, U2SURP, SEMA3A, TMEM8B, FAM106A,
CERS3, GIPC2, SIRT4, PIN4P1, TMPRSS13, SELE, CLVS1, RPL36AL, PLPPR1, ZC3H4, NRBF2, CXCR5, SERPINB4, PLEKHG7, KIAA1217, DDX4, MEGF11, LCK, ZFPM2, PAPPA2, NOBOX, OGT, DST, ANKRD12, LRRC8D,
CSF2RB, PCDHGA12, TMEM167B, MS4A3, HDAC9, ZNF557, TAS2R4, ANKRA2, TSSK2, TMEM178A, WBP11, NBPF4, LOC653602, USP22, MESP2, ZNF177, TUG1, BMI1, TTC17, LDB3, KDM6A, KIDINS220, EIF3E, GTF2A1, ZNF23,
KCNK15, BCLAF1, CPLX3, MTF2, CNKSR1, FIRRE, LINC00900, PHF14, KLHL10, SHANK2, DKK1, PNLIP, RCVRN, ZNF134, ATP13A3, FRMPD4, CPEB4, OR8K5, RAET1E, ZNF840P, NOXRED1, EPB41L2, RAP2A, FUT7, ABHD6,
LRRC9, XPA, RYR3, ZNF780A, ITSN1, ATF1, RBPJL, LINC00242, PCDHGA3, POU6F2, MARCHF3, BPTF, SLAIN2, BICRAL, OSBPL10, CSE1L, KIT, TBC1D32, FAM110B, POLR1A, REDIC1, ASNSD1, SGMS1, CTTNBP2, CD1D,
ZFAS1, TSHZ3, JMJD1C, TRIP4, PCSK5, ZDHHC22, GRM3, MMP1, SIRT1, ZNF669, FMNL3, ASTE1, PTEN, LINC00671, ABCC13, EAF1, TP53I11, PTK2, PEX5, DMP1, ZNF518B, PCDHGB1, OR1L4, AUTS2, SIMC1,
KCTD12, HERC2P2, COMMD2, DAZL, DNM3, VLDLR, RUFY2, LOC100129321, BTBD1, PPFIA1, RUBCNL, PPIL6, ARMH4, MTMR1, NXPH3, OSBPL3, BCL2, BNIP3L, KLF17P1, NUMB, ZNF713, CEP68, LYPD4, UBXN7, JAKMIP3,
NEMF, LINC00588, RBM12B, MAGEB3, PHF20, HP1BP3, THNSL1, ALDH3B1, MGC12916, BLNK, DSCAM, LCOR, TFB2M, ADAMTS17, GATAD2B, RNF212, ZC3H7B, INTS6L, NPTX1, UAP1, DYNC2LI1, APC, AICDA, USP48, AGTR1,
RSF1, B3GALT2, FOCAD, PSMA3, ADRA2A, FBXO11, RGS7, ADNP, CATSPER2, SRPK1, VTI1A, MAGI2, C1QTNF9, STAU1, ALG6, ARHGAP44, TPTE, DYNC1I2, THADA, NBL1, RBPJ, DNTTIP2, SPOP, MPPE1, MAP1S,
LCP1, ZNF417, LEUTX, AGXT2, RRN3P3, TTTY7, CBY3, ZNF721, C1orf185, NUTM2F, GRM6, VRK1, WAC, ADGRL3, ZNF419, SCAMP1, ETS1, ATRNL1, SEMA3E, ACSL5, CCDC43, NUDT19, RASAL2, ANKRD36BP1, CCDC144NL,
VAPA, ZNF569, HELQ, C11orf58, ICE1, GPD1L, LRCH1, ZNF302, PDS5B, TPRXL, JAK2, EGFEM1P, FLACC1, SLC38A1, RNF19B, ATXN10, CBFB, OTUD6B, HOMER1, KRT32, DIMT1, TAT, NMT2, IFNLR1, TAS2R7,
SART3, NAB1, MYH11, MGLL, SURF6, IFT88, OSBPL6, COX15, SF3B1, ZNF281, MFHAS1, ZNF318, HS3ST4, GNAL, ZC3HAV1L, KMT2E, MRPL40, USP6NL, ZNF671, EED, PLK2, FOXF2, USP47, NSFP1, MMP12,
TXLNGY, ZNF12, TNIK, EPG5, MYO1D, ZNF264, HIP1, GPATCH1, RNF6, FYTTD1, STAMBPL1, THUMPD1, CCDC171, CICP26, VWA2, LRPPRC, LEKR1, PTP4A2, HSPA4, CYP4F11, ZNF667, FAM3C, FSCN3, EXOC6, RSRC2,
RNF148, PCDHB5, FBXO38, SSR1, CAMSAP2, ZNF585B, HCCAT5, PEX3, SEC24D, BTAF1, GNL3, DNASE1, GFRAL, HDGFL3, ARL14EP, ERGIC2, ASAP1, FAM177B, LINC03040, WBP11P1, SETD2, NAA35, ZNF135, VASN, UBE2QL1,
RS1, ZNF638, FAM9B, LIM2, GAGE6, ANKS1B, PVR, DSCAML1, PCM1, OGA, SMARCAD1, GRIA3, PHACTR3, LGSN, ZNF17, DEFB136, CHIC1, ITSN2, RPL39, PTGES, ZYG11B, HPS4, SCN8A, ADGRG6, PBX1,
TENM3, LOC100133315, IPCEF1, BACE2, SUN3, SSB, PMFBP1, MAP4K5, SLFN14, DDHD1, ZBTB49, SLC37A2, KCNN4, IHO1, ANGPTL5, UBE3A, MBD4, FAM171B, CCP110, CPVL, URGCP, FN3K, PMS1, FLJ45248, FBXO33,
RASAL3, RPL21, CFAP53, ANAPC1P1, LCLAT1, MAP3K20, POGLUT3, PRICKLE2, SLC12A1, ZNF644, KLF11, ZNF605, LINC01548, SOX5, KLK2, SERINC1, TATDN1, GFM2, SLC7A5P2, HOXD12, LMO7, PDS5A, SHPRH, CACNG1, SLCO1A2,
TMC8, SEL1L, WDR72, CEP72, PHTF2, RHBDL3, CLK4, CARNS1, DPY19L1P1, APPL1, DRC2, CD47, AFTPH, ZBTB35, FAM117B, WASF1, ZCRB1, LINC01140, DCTN4, LONRF1, NEXN-AS1, C1QTNF12, CRYM, ERMP1, RHEX,
ERP44, WDR47, TIFAB, ACBD3, RALGAPA1, RAMP2-AS1, NDUFS4, SYT6, TEX2, KLHL14, GAGE12J, FAM215A, LGALS13, ABCE1, JADE1, STARD5, TOP2B, POLG2, RAB21, LOC145837, ZNF468, CAPRIN1, EFCAB7, COX20, C1QTNF9B,
ALPI, FAP, ABI3BP, ZNF610, TEX14, KLHL1, LRRTM2, ANKRD26, GRIK3, SENP6, TRIP12, AHRR, CCT8, UBE4A, DEUP1, FOXI3, SUB1, EIF1AX, ZSCAN32, KATNAL1, RGS8, DKFZP586I1420, ZNF26, CA4, ZNF385B,
SLC35G4, FUT9, KLF3-AS1, P2RX7, OR4K1, ALDH8A1, MON2, POTED, RYR1, CNTN5, PDE8B, LOC780529, SIK1, TRIM3, HNRNPKP3, MLIP, LOC645752, MYH2, ACOT6, ENOX2, CILP, LRRC4, MAP3K8, IGFBP3, HIBCH,
RHPN2P1, NKTR, FRK, TSPAN1, KCNK1, CELA1, SLC35E2B, TPRG1, KCNK16, IPO5, VPS36, BOD1L1, QRSL1, CP, TRIM33, FLG2, PMS2P9, KCNQ5, TNFRSF17, PNISR, GRIA2, SACK1B, ADAM21, GALR2, ZNF33B,
FAM153A, NANOG, BRMS1L, PTPRQ, CTDSPL2, ZNF440, EP300, DMTF1, CFAP97D1, LINC02880, DMTN, LTV1, TET1, TMEM168, CRYZL1, DOCK2, POGLUT1, LGALSL, DNMT3L, LOC401777, CALHM3, RPTOR, PDIK1L, PEX11B, TYRO3,
COL15A1, FAM81A, VPS13B, NUP58, CLK1, ZFP28, FLJ20518, RNMT, HS3ST3B1, PLIN4, UTP18, ABRA, PIGM, TMEM207, EGLN1, KLHL27, MOG, NSG2, GPAT4, HSF2BP, CCDC148, KCNJ3, EIF2B3, ZZZ3, BAGE4,
KBTBD7, NFS1, MYO1E, ACVRL1, DAZ1, GPR34, LRP1, TAF5, LOC401098, TM4SF4, VN1R1, RPS24, SHTN1, YOD1, DNAJC2, TMEM59, UPF3B, IL20RB, ATRX, DPYD, COL19A1, CD300LD-AS1, ZNF268, VEZT, ANKRD36B,
POTEI, BDP1, LOC401131, MORC3, GABPB1-IT1, KRT14, SORBS2, LOC100127886, DRD1, DMD, LMO3, PPP1R12A, SNED1, SHOC2, LDAF1, ADORA1, LOC642929, SHISA2, MCTP1, OMG, CCSAP, ANKRD46, SATB1, KCNMA1, ANAPC4,
RTF1, RHPN2, IARS1, DGKI, ADAM28, ZNF284, TRAM1L1, TEX11, IMPG2, LUZP4, DCLRE1A, SLC39A6, MAP2, GOLGA5, CRY2, SEC63, ENSA, CEP128, F11, CCSER2, UBE2G1, NFAT5, PJA2, ARG1, ZNF436,
TTC27, KYAT3, MCM3AP-AS1, GMFB, FSD1L, RICTOR, GALNT13, KL, TMX3, ANKRD36BP2, YPEL5, SERTAD2, ZNF791, TRPA1, PKLR, ZFP14, UBA6, CAND1, OR52H1, RCHY1, RNF182, TENT4B, ELOA, CAMKV, PRKCI,
SLC25A30, MTPAP, CNBD2, MDGA2, POP1, CGNL1, CREB3L3, SMCHD1, TAF9, SPAST, WDFY1, DACT3, LINC00310, PLEKHA3, ZNF587, TCERG1, ANKRD31, TOMM5, TMEM108, PAGE2B, DDX20, SMARCA2, SLCO6A1, TXNDC16, DUSP12,
SMG1P7, MKRN1, SLC12A8, SCG3, POLR2B, ART3, TSKU, SEC24C, LRRC37BP1, PCDHGB6, LIN28B, LYRM7, FAM151A, CBLB, UGT2B28, GAFA1, TRIQK, FAM151B, EXOC4, TRIM32, ZNF571, ZBTB38, KCNAB1, NFYA, ZFR,
NR4A2, BACH2, CAVIN2, IL24, SMIM43, CYB5D1, FGF18, SLF2, PSMD14, TUBGCP5, SOWAHB, PCDHA9, TM6SF1, HLA-F-AS1, HJV, TRAPPC8, LOXHD1, SLC39A10, TEF, HLTF, UPK2, HCRTR2, ADGRB3, CNDP1, PTPRJ,
REL, GNPTAB, PELI1, ZNF582, SLC2A7, TTLL7, OR2M7, FERRY3, APOBEC3H, NAV3, MED13L, STAM, ADTRP, NPHP4, SH3BGR, ZFAND1, CNOT6L, NYAP2, OR10K2, OR52N5, CCDC91, CREBRF, LSMEM2, PER2, CLDN1,
IRF2BP2, KIAA0319L, ADCY3, WWTR1-AS1, CYP3A7, ATP2C1, DGKK, STAU2, BTRC, SYNPR, PRPF18, CTXN3, DPP10, NPSR1, ST3GAL6, PITX2, SRPK2, MORF4L2, TPTE2P6, TRAPPC6B, LOC646127, WNT9A, RTN4IP1, LINC00954, FBXW11,
KRT222, G3BP2, TMEM192, DOCK7, FAM153B

Low expression (605):
ATF6 CCNY POC1B BRICD5 SLC9D1 WDR93 MIR1915HG PELP1 RIN3 RIN1 CCL19 NRROS ANO2 SEMA5B NXNL2 APEX2 CRYAA PYROXD2 LOC100133091 LOC100131582 BHLHE40 SCGB3A2 INPP4B TMEM129 AKR7A2
DKFZp434L192 RPP25L ZNF648 KMT2D C16orf96 URM1 VAT1 OR3A3 SEBOX FAM131C NKAPP1 PPP1R35 UQCC5 LINC00632 CCDC61 LINC02913 MYPOP DAPK2 SPRR1A SESN2 NKX6-3 SLC30A3 GCNA MYLK4 PCED1A
CHST13 HNF1A DNALI1 TSPAN10 SCARF2 CARD19 PRSS56 PLOD3 XYLT2 GPC1 METTL22 OR1S2 SPATA46 NMUR1 ATG16L2 PLAAT2 AKR7L KRTAP10-11 TPSG1 EVI5L SLC49A3 SLC67A2 LCE3B POLD4 TCTN1
HAPLN3 PGAP6 LYZL1 RANGRF LCAT SLFNL1 THNSL2 NTF3 HSPB2 C22orf39 UROS GUCA2A RALBP1 SLC20A2 PRPH ZNF787 PSENEN SPACA6 HES7 NCCRP1 TLCD1 COPS9 KCNA6 TMEM217 CHCHD2P6
DENND1A LOC100289350 GUCY2GP DDX11 NUDT22 ZNF579 SLC39A13 TMEM42 AMY2A MIP DOK3 WBP2 KBTBD13 UBE3C ZNRF2P1 DEFB4A WNT6 ESYT1 CMKLR2 SLC22A10 RHBDL1 CD63 STK31 HAPSTR1 TIRAP
RPN1 PDLIM4 CTAGE9 MLNR MRPL2 TMUB1 CYSTM1 RPS6KA4 PCOLCE DCAF17 DNAJC27 AP1G2 TMEM248 VEGFB CARS2 OR2Y1 UQCC3 TAS2R41 TNMD OR6K2 LOC100286946 CLDN7 KRT3 ICMT HMGCL
TGFBR3 PAX9 TTF2 BHLHE23 FXYD1 MRGPRD PIAS3 RAET1K CDC42EP4 HEPACAM CLEC18B CLCC1 SEC16B KMT5A OGDH EDA LRRC4B HMGB3P30 CTSA ALAD HMGB3P24 NR4A1 SPRR2E UBE2F ATN1
TSPAN11 FGF8 CD7 SOX8 LINC00937 SUN5 GFI1B PLEKHJ1 SULT2B1 CLDN11 PDGFB TMEM191B HES4 CIMIP1 TOR2A ERN2 USP41P RCOR2 PTPN9 PIGC PRDX5 MTG2 IGFL3 CEBPG CDC42EP5
HMGB3P27 MAPK1 LSM12 OXT NDUFAF1 ENTREP1 PLCD4 ZBTB47 RETREG2 PWWP2B GHRHR RNASEL ANKMY1 TRIM25 SFTPC DMAC2 CLDN16 EXPH5 TRIM41 ADAM22 DNAH14 HAUS5 AGRP HOMEZ MUSTN1
BANF1 CGB2 C2CD4A RAVER1 PICSAR SUGCT LYPD2 CYB5R3 APBB2 PRLR MATN3 EXOC3L2 TPRN BDKRB2 BARX1 PSMB2 TBC1D2B FETUB UCN2 CDC50B AQP1 SLC12A9 CLCN1 CRH FADS6
ELOVL3 FASTK ILK LY6G5C MAPK3 C11orf21 RAB1B ENPP2 TNF GGTLC1 LRRC10B KRTAP10-12 KIF24 ALPG RPS19BP1 EPS8L1 CRCT1 BATF2 ZNF470 HINT2 IL36G MAPK10 SLC12A4 PSMB9 FZD6
KPNA4 THBS3 E2F4 WBP1 FAM182A ACSF3 NECTIN1 ITPKB AQP8 HMGB3P22 LOC644135 GPR146 SALL2 FLJ22184 RGS20 CCDC69 LMF2 TRMT112P6 PRR13P3 SOWAHD SPPL2B DCT CHP1 CCNP LOC729973
EEF2KMT TARS1 LINC01260 TFR2 OR14C36 ALG1 ZNF784 CCDC15 B4GALNT2 UEVLD VGF SLC6A16 LOC284837 TRMU SCHIP1 PMPCA PHETA1 SCARA3 EFCC1 EEIG1 VSIG8 ALG14 ENTPD5 KRTAP20-2 CABP5
ARFGEF2 WDR81 KRTAP2-4 TEX44 PEX10 SPSB4 AAR2 IL1R2 LOC100289290 URB1-DT FAM47C MC5R SIKE1 IFRD2 KRTAP10-9 SZRD1 NRBP2 C17orf107 DEGS2 TPTEP1 AVPR2 DAD1 LOC90784 DLEU1 MT1A
OGFOD2 CDK3 TMEM141 KRTAP10-8 IFT43 DNAJC5 GPNMB BCL2L13 OLMALINC STK33 MGAT4A BMP7 FKBP8 EPHX3 CLEC11A ARSD SMOC2 MICB SLC10A3 TMEM82 CYB5A RDH12 AIRE CPQ MKNK2
TPPP EOGT UBAP1 KRTAP19-1 MRPL33 ZNF844 TEX101 EPN1 SNCG CEACAM22P GGTLC2 SPI1 ZNF593 FHIP2B MED29 EFR3B CYGB ARRDC1 FKBP1A KLHDC10 PSKH1 ZNF354C GLO1 TRPT1 SLC19A1
PHC1 CEACAM20 LCNL1 ZNF837 TPST1 PTH2R COL27A1 ACCS FRMD5 IGF2-AS ZNF581 PCDHB8 SDHC URAD HNF1B DAND5 HLA-K SLC22A31 COL23A1 UBL4A ZFYVE1 GGT6 GP9 C20orf204 COPS6
EXD3 NDUFA13 TCEA2 PPY2P UGT2B15 COX17 RNASE4 AEN MGST3 IL17RC ENTPD2 DRAP1 OR5B17 PDCD4-AS1 DES IL11RA SERTAD3 FKBP4 ABCA11P MYL6 ACYP2 RRP36 MYO15B PP14571 ANKRD53
ATG4D AIFM2 TRPM4 MRGPRX1 MPL ABCG8 TMT1B CDK9 TNFRSF10B LINC01114 TCTA FAM86DP ABHD16B TEX261 CYP7B1 SLC7A10 NMUR2 LCE6A NAGA ANXA3 CABCOCO1 FFAR1 AANAT DRC3 COL26A1
LOC124685 TMEM230 RGL2 CCL24 ARL6IP4 PFN1 FAM86JP TSACC LBX1 SERPINB8 SRC ZHX2 LOC100289143 PRG3 ADGRF5P2 CISD2 WDR24 SLC25A39 GGT2P RHBDD3 NOS1 LCE1C IL27 OR2T33 MCRS1
CTXN1 RBAKDN CHCHD2 SMYD2 SEMG2 SLC26A11 COL14A1 CCDC167 ZG16B RHOG ELOVL1 ST14 CRIP3 NMBR PSPN SLC35A4 NOX5 NACC1 TREML2 PNKD SRA1 FBXO36 MDFI PRADC1 LOC200726
OR8H3 KRT35 IKZF5 RNF44 DGKG MAGEA12 TNFRSF6B FGD2 PTPA CPT2 PTGER1 LIMS2 SERPINA1 SLC6A19 WDFY3-AS2 SYN1 REM2 PPP1R3C ATP8B2 MROH6 ATP4A ACER1 CYREN CLDN9 TTC24
PGM5 TPSD1 ARHGEF28 DEFB124 CASKIN1 PRSS21 UQCR11 ATRAID BEST2 AGRN PRB3 CDPF1 TLR9 R3HDML KRT15 LAT PGAP3 ARRDC1-AS1 COLEC11 LCE5A SIRPB2 SEPHS1P4 OAZ1 ROM1 CHEK2P2
ODAPH TMEM45B ICAM4 FANK1 YIF1B STARD7-AS1 DKFZP434A062 MRPL57 DND1P2 DYNLT3 EDEM2 NPCDR1 KPLCE CD101 SH3PXD2A NEFH MLLT1 TCEANC EIF5A METTL21A RTL9 TMEM105 ARSH LOC649305 NSUN5
ZSWIM7 OPN1LW CMC1 F7 GINS3
